Organism: Homo sapiens
Source: Enrichr library Rummagene signatures
Set type: gene sets mined from supplementary tables of open-access papers
Resource: https://rummagene.com/

Labelled up (28):
AS3MT, BRCA1, BTG2, CCL4, CCL4L1, CCL4L2, CXCL1, CXCL2, CXCL3, FOXO6, HMGXB4, HNRNPH3, JUNB, MAFF, NACC1, NFATC1, NFKB2, NFKBIA, NFKBIZ, PKD1, RFNG, RGS12, SLC25A24, SLC25A3, TBC1D21,
TMEM217, TMEM217B, ZNF398

Gene list: PMC8634188-2020 254987 DEBOER TABLE SUPPL.xlsx-2 Fold Up-2 Fold Up In All 3 Groups
Study: PMC8634188
